Organism: Homo sapiens
Source: TFLink, small- and large-scale evidence

Targets (3):
BCL2, PLXNA1, CCN3

Transcription factor: PAWR (pro-apoptotic WT1 regulator)
